ETFB (Homo sapiens): relations recorded in MSigDB transcription factor motif sets

ETFB has its expression controlled by GATA4; JUN; MYOG; PPARA; SP1; TP53.